KLF4 (KLF transcription factor 4)
Homo sapiens, ChEA3 tissue library, ovary

Content: genes co-expressed with the factor in samples of this tissue

Co-expressed genes (300):
TRIB1 ATF3 TNFAIP3 NFKBIA KLF10 NFIL3 EGR1 FOSB B3GNT5 AC068137.13 ZFP36 RP11-481K9.4 FOS PPP1R15A RP11-215P8.1 RP11-104D3.2 AC114755.4 CTC-512J14.7 RPSAP31 RP3-406A7.1 AC104076.2 RP11-329A14.2 RP11-313E4.1 RP11-429H5.1 OVOL1
RP11-759L5.2 NR4A1 RPLP0P11 RPS15AP25 MAP3K8 UBE2NL RP11-30K9.7 ING1 RP11-458F8.3 KLF6 RPL7P5 EIF5P1 ATP5F1BP1 RP11-109P14.8 BTG2 HPRT1P2 EEF1A1P7 EGR3 RP11-307I14.2 RP11-958J22.2 HNRNPH2 RP11-388B24.4 RPSAP28 LDLR HNRNPH1P3
RPL7AP38 RP1-28C20.1 JUN RPL17P51 ATP5PBP7 CFL1P4 NR4A2 RP11-804H8.5 RNF19BPY PDLIM1 INPP1 MSMB RPSAP11 RPL4P3 RP11-361A23.3 CDC42P6 ARL14 JUNB CTB-85P21.1 VDAC2P2 RP11-168J18.6 FABP3 GAPDHP65 FXYD6P1 CST5
GAPDHP51 EGR2 NKX3-1 RBM22 TENT5A EEF1A1P17 RAB5A PTGES UBE2D3P2 NPM1P49 COX6CP10 ANKRD22 GNAI2P1 VSTM2L NUTF2P7 RP11-343B5.1 ITPKC ZSCAN12P1 H3-5 EIF1 POTEKP MOSPD1 RPL21P6 TECRP2 ITGA2
MYL6P2 RP11-672L10.5 NGDN TCEAL1 AREG NAMPT TPPP3 ZFP36L1 AC104651.2 HS3ST6 RPL7P19 TSC22D2 HOXA3 BHLHE40 SLC38A8 DDX5 AMMECR1 ZDHHC9 C1DP2 DUSP1 RNASEH1 CALB1 ATP6V1D RPS4XP21 ARF6
PPP1R15B S100A10 RPL36AP6 TRAM1 NFKBIZ TCEAL9 CLCF1 MAPK1IP1L CWC25 ZC3H12A ETFRF1 MGST2 RAP1BP1 CSTF2 EIF4A1P6 PMAIP1 COMMD3-BMI1 DCP1A PRRG1 CCL20 GPAT3 FTH1P5 RNF141 ADGRF4 ARMCX3
GEM COX5BP1 TIPARP NDUFV2P1 DNAJB1 INTS12 RP1-146I3.1 PTGS2 ZBTB43 CCT5P2 TUBB4BP7 MORF4L2 LACTB2 DUSP14 PBDC1 SERPINB5 BPIFB1 CD69 IL1RN POLR1F NOAZFP DNALI1 CXorf58 CTD-2501O3.2 ALAS1
RP1-95L4.4 SAT1 NAMPTP1 C16orf46 RP11-265G8.3 GAPDHP74 C1GALT1C1 HBEGF STOM MRPL50 BNIP3L WIPF3 SLC6A6 LCMT1 UBE2FP1 CD58 CTB-50E14.5 COQ10B SCFD1 GARIN4 AGR2 SLC31A2 ATP6V1G1 RBM18 PPP1R2P5
MYADM COPS2 H3-3B UGP2 DDX3X PSMC1P11 BPIFB2 IER3 DPP3P1 AC011513.3 PPP3CA MTIF3 EIF2S1 ARFGAP3 SEMA3A TECR RHBDD2 C6orf62 PORCN SERPINB8 TIMP1 TAB3P1 NCOA7 RP11-1036E20.7 CXCL8
PEX2 B3GNT7 CST2 GREP1 NSMCE2 PTPRH ABITRAM CTSV DUSP8 SRP19 RPL4P4 MYO1B LRATD1 GGCT NSDHL MUCL1 FAM107B PSME2P2 TAF2 RP11-716A19.3 RPS23P7 DYNLT1 C3orf36 HMGB3P31 PSME2
PRPF38A PLAUR EPS15L1 RP11-395L14.17 ZFAND5 PLA2G4A PPIAP2 RAMACL RAB8A TAB3 HMGN2P40 DDX3Y UFM1 PTP4A1 MED27 SLC19A2 SGK1 TUBB8P8 TRIP4 TMEM242 TMEM208 SDCBP FOXO1 TTC27 ECE1
DAD1 RP11-829H16.2 NDUFC1 CSRNP1 TAX1BP1 APPL2 ATP1A1 EIF1B RP11-474G23.1 GTF2B HSPB3 JMJD6 MCL1 PAIP2 GPR87 MALL STRAP PRLR AVPI1 FUT4 HES1 DDX24 SLC46A3 DDX6P1 TM4SF1
